Organism: Homo sapiens
Source: Harmonizome dataset ENCODE Transcription Factor Targets (part 2 of 4)
Set type: transcription factor
Association: target gene-transcription factor associations by binding of transcription factor near transcription start site of gene
Measurement: transcription factor DNA-binding by ChIP-seq

Genes, continued:
MAFG, ACD, CHCHD3, AXIN2, MARVELD3, FLJ45513, LINC02817, EYA2, ENPP5, HAUS4, HDDC2, HMGN2, MST1L, RLIG1, ADGRE1, ETF1, BNIP2, MRPL54, MIR34A, ALDH1L2, CALCA, HGSNAT, GBA2, MFSD8, ADD1,
CES1P1, LYSMD1, HOXB8, DNAJB11, HLA-H, COPB1, MYH7, KRTAP6-3, BCL2L11, IDO1, FBXO9, IGF2BP2-AS1, FAM177A1, IBA57, MPP3, MPP7, IRGC, GGCX, ABTB3, DDRGK1, MIR3130-2, LOC400655, GSC2, NBR1, FNDC5,
LRRC14, CLRN3, NELFB, CENPN, LOC283693, SACK1B, C2orf81, CERK, HOXC5, CHEK2, LOC100270804, LOC654342, CROT, BRPF1, ALYREF, AP3S1, ABHD18, DDX11L1, HK1, IL17RD, GRID1, GNPTG, LPAR5, GSTM1, MATN3,
EDNRB, CNTLN, LDB2, JAK3, MAGEA8, ATXN7L3B, MAD2L1, CHTOP, MIR4738, EDRF1, AGFG2, HES7, GEMIN5, GNL1, LOC148696, EID3, MIR30B, MIR3650, KLK13, F2RL3, ADCY3, ECE1, ANKRD29, ACCS, MTSS2,
ERN2, ALOX5AP, CD207, HELB, MTRR, CAPN6, NCOR2, FAM3B, NUCLEOLIN, KCTD13, IMPA2, VCF1, DENND5B, NELFA, MIR3138, CLIC2, LAMA1, BDNF-AS, CCL15, DPH6, LTBP3, HLF, MTFR2, GBX2, DNAH14,
LINC00304, ARID3A, BLOC1S2, MIR550B1, DUSP12, HAS1, HTR3A, DIDO1, CLCA2, CDC42EP3, ADAMTS5, IGFL2, MIR1205, CD300LD, HROB, KRTAP3-2, C11orf40, MIR1538, D2HGDH, MIR4683, LOC392364, C1orf50, KRT81, LINC00161, MRPL18,
LOC202181, ATP6V1G1, HPCAL4, GRIA1, MIR4772, MIR23A, GJB2, AGAP2, LRRK2, HMGCS1, DHRS3, MIR27B, ERMARD, FNTA, MCTP1, MIR4251, CCDC152, DUS4L, LRRC9, KBTBD6, CSTA, MIR4499, AGO2, L1CAM, IRAK2,
MED17, DYNC1I1, MIR10A, ARMH1, MYADM, KLKB1, CFAP95, MIR26A2, C20orf96, CRYBG1, ATP5MC2, LOC100128164, GDPD5, HERC4, CHCHD6, C11orf42, CUX1, G2E3, MIR1293, CCDC170, CFAP100, MRPL36, BMAL1, KRTAP13-3, B3GALT4,
KIF20A, LUZP1, DNASE2, ANAPC11, GLS, H2BC6, CMTM3, CPN1, CFAP52, IER3, ASPH, CCR8, CENPA, CHIA, DLAT, LOC643802, HSD11B1L, DDX11, FLII, EPAS1, DAZAP2, DHX15, LOC100128573, LNX1, CASP6,
ELOVL4, ADAMTS3, C1orf174, FGF14, DEPDC5, IL1R1, ARHGEF10L, ETNK2, BEND6, FAM161B, KIN, CCDC12, DCLK1, CFL1, GRSF1, NELFE, KIF11, MYH9, HEATR5A, ERCC1, CYB561, GTF2IRD1, DGKK, MRPL58, ADD2,
CCDC43, HS3ST3A1, AURKAIP1, MIR3141, GULP1, ALDH3B1, KIAA0319L, MIR181B2, HMGB1, MIR1204, ARID1A, ISCU, LSM10, CD200, CCDC70, BRINP2, COL4A2, EIF3G, MBNL3, KLHL32, HIBADH, FBXO7, FASN, LOC100288974, CXorf58,
MAN2C1, LOC100288123, ABCA2, H3C6, CCDC141, FCGR2A, CDK1, HRK, LDHA, CALCB, FRG1, HCG11, KCNMB1, FUT8, CLK4, CEP295, HLA-DRA, FGD6, FGF14-IT1, EPM2AIP1, MYL4, FAM151A, MTCH2, ARHGEF9, MIR1246,
CXCL16, CDH17, AP1G1, BCL2L13, CREB3L1, LYRM4, LYRM9, MKX, LHFPL1, FRMPD4, MRPL13, EPS8L3, CTSE, FHOD3, GNE, EIF1, KATNBL1, ARSA, MAGED1, GTF2H4, MIS12, LORICRIN, MIR301B, BMP6, ITPRIPL1,
KRT26, TOP6BL, MIR326, GPRIN1, GRIA2, ERH, GCLC, MIR3928, MBOAT1, DHDDS, CREG1, HCN4, APBA2, MIR4535, CDH22, GABRG1, PSMA3-AS1, MIR212, IGSF8, GALC, NCF1B, FCGR1A, DPAGT1, H2BC20P, KIF1B,
ATPAF1, APOC1, IFNG, MIR3936, MAVS, ZBED8L, ABHD3, GUCA1C, MRPL40, AJUBA, DOK7, YWHAH-AS1, FAHD2A, TMEM277P, APLP2, DDX11L9, VCF2, ARHGAP11A, ABCB7, MGAT4A, CNTN1, CASKIN2, BCLAF3, ASB18, MATN4,
LMAN2, CASC3, CSF2RA, EML2, MIR337, EDC4, COL23A1, ARL5A, LOC643923, ANKRD22, GID8, AP5M1, AGXT2, FAM171A2, CRYGN, APOL1, DLX6, FAM90A1, MIR4509-2, FOXN3, DOC2A, FBLIM1, MSI2, CCDC88B, LINC00442,
EXTL1, APMAP, CTAGE4, DUSP3, BCL9, IRX3, IL31RA, LOC100505622, CCSAP, MOB1B, IFT38, INMT, C8orf48, MIR3665, HTATSF1, FBXO24, LGALS14, ILF3, GUF1, DCHS2, MIR3064, CTNS, ARHGAP17, LOC100289495, SLC61A1,
GNB4, C11orf65, DMAP1, CNOT6L, FBXO6, DENND1A, LGALS7, GFM1, CABCOCO1, DNAI1, MTCL1, AOC4P, NAP1L3, MIR183, LOC100130987, MYRF-AS1, FAM216A, CBFB, LALBA, ATF7IP2, GATA6, ARFGAP2, MAL2, NDRG4, GPATCH4,
KLHL5, MSL3B, ASMTL-AS1, C3orf80, CLEC16A, KIF2A, LAMP5, EXT2, EIF2D, AK1, CYREN, HILPDA, MLLT3, CCDC40, KLHDC8B, SPOUT1, FAT2, ARPIN-AP3S2, CSF1, GNG2, LOC286190, LOC729911, CLSTN3, DCTPP1, SNHG29,
SNORD138, MANSC1, MAFF, LIM2, KRCC1, LSP1, GCDH, CCDC27, DHX40, COPA, HRAS, FGF22, IL1RAPL1, BOD1L1, FGGY, PAX6-AS1, CHP2, PHF24, BARHL2, LOC642361, MAP3K12, CYP27A1, AFF3, CACNG7, ACTR3B,
MIR593, MIR4666A, LOC642852, MIR124-3, CCDC186, TMEM94, MCM6, LECT2, MPHOSPH6, ACAD11, HM13, MIR3610, ADGRG5, BYSL, MIR4676, EXOSC4, CCDC125, ARRDC3, EFNB3, DBX2, CYC1, NFIL3, MGST2, MIR3918, LIMS3,
FAM180A, ABCB8, CECR3, CLIP2, MAZ, ASPDH, BTG1, CBX3, IRF8, ELAVL1, CCNE1, NFATC4, BRINP1, EGFEM1P, CRIP1, CDC37, CCDC140, CAMK4, CCDC149, CLCF1, BICDL3P, DUS3L, NDUFA10, CR1L, E4F1,
ITM2B, LOC284648, ERVMER34-1, ALAS2, APOA5, BUB1, CCNC, LOC100506368, CLYBL, DSG3, DRAXIN, CENPT, H1-5, GTF2A2, FAM180B, CNOT2, LOC399715, CHCT1, GATA5, H2AC1, FAM89A, HMGA1, MIR4774, KRTCAP2, KLF5,
MUC1, CSRNP3, FBXO5, GDPGP1, ACP1, GPR6, CWF19L1, AKR1B10, METTL6, LRRN1, MIR550A3, FREM2, ATP5PF, DEGS1, H2AC14, CISH, ALKBH4, FLYWCH1, MSANTD1, LSMEM1, MIR449C, ALPK3, EHD4, DMP1, ESPNP,
KANSL1L, MIR3614, LTBR, BLOC1S6, NRAD1, EMG1, CDCA7L, LMCD1, ITGA10, MIR618, LCN2, H4C7, CYP4F24P, ACER1, MIR1257, HS6ST1, FLJ37035, HAS2-AS1, CHKA, HADHB, ARMC9, CTXN1, ADAT1, H2BC10, RFLNA,
MRPS5, ATP2A3, CUL9, GLE1, DPP6, MIR3189, MIR4636, NATD1, DCUN1D2, ENDOG, LINC01550, BIK, POLR1G, KDM7A, ANKMY1, GJC3, MIR4461, CNGA4, GFPT1, ERBIN, C10orf90, GLRX, CNOT4, SVBP, KBTBD2,
C9, LBP, BTK, CFAP276, CFC1, ABCB1, CLOCK, HADH, BMPR1B, EFHC2, CSRP3, LGALS2, KDM5A, MIR3913-1, EXO1, CFAP53, CD244, KHDC4, LMO7, HS3ST6, GIMAP1, KLHL17, MVB12A, ELK3, MIR219A2,
ATP5MF-PTCD1, MYBPH, EXTL2, DTNA, LOC100132891, HAPLN1, NDRG1, DYNLL1, KAT7, KLHL42, LOC727710, LAMTOR3, MID1IP1, LINC01549, CELA3B, MGAT5B, IL2RG, GJA3, MYL9, LGALS12, HIRIP3, HSPA14, ADORA2A, ACER3, DNAAF8,
IGFBPL1, CCDC146, NEU4, DRICH1, HORMAD1, ANXA6, ACO1, LINC01590, DCTN3, FXYD7, GBP7, LINC01600, H2AJ, ALK, MIR718, KCNN1, CACNA2D2, ALPK1, MRPS7, ALPP, MKRN1, ADGRV1, GPX2, HERC3, DYNC1I2,
ASPHD1, FDPS, INTS9, LCAT, GRXCR1, MIR3615, MIR3180-1, CDYL2, LOC100126784, ITGA8, DDB1, CARS2, BRAT1, ISOC1, MYO19, MSANTD4, INCA1, KCTD15, LRBA, HCFC1R1, LNPK, CALY, LURAP1L, KLHL24, FAM66B,
C8orf44, MSX2P1, COQ2, HMGN3, HNRNPUL1, KLF7, FIGN, MEGF8, MAPT, H2AC7, COCH, CEBPZ, EXD1, HSPB8, MIR4519, CFD, ARL6IP6, KLHL8, MRPS18A, FLJ36777, CNTN6, CCDC3, IER5, DNER, NFXL1,
FPR1, IGFBP7, MIR4736, FASTKD1, SACK1D, COMMD1, ABI1, MIR4281, DNTTIP2, GH1, EYA3, ALDH1A3, ENTPD2, CDC42BPA, FAM156A, ACBD5, SHFL, CCNA1, HCG18, GTF2H2B, LRRC14B, MIR1262, DENND10P1, HNRNPU, CACNA1S,
KLRC4, APPL1, CCT2, ATP6V1F, GGT1, MIR132, ENSA, EIF1B, ETFA, LRRC75A, CBX3P2, AMOTL2, EOGT, LOC644656, FHL3, MIR3917, GNAI3, MMP24, FBXL19-AS1, ACKR2, C16orf95, KLRG2, HOXD1, ARHGAP12, MAPK10,
FAM168B, MRPS28, FAM193B, ARSD, FHOD1, MIR4529, SNHG32, FPGT, BFSP1, DAPL1, GDPD3, ILF2, FAM138E, MACC1, CRLF3, CDNF, ESS2, NFX1, NFYB, JPT2, ART4, BHLHA9, MIR3184, MIR1179, DCDC2,
NANS, ENTPD7, ACSL6, ERRFI1, ARIH1, MAP6D1, ASCL2, CNDP2, CFAP418, CTDSPL, MELK, GUSBP11, C20orf204, GFAP, H1-10, GPR108, CHD9, ABCC5, ATOSB, FIBP, MKNK1, KEAP1, CPAP, AS3MT, EI24,
BTBD6, FAM169BP, IL17D, MIR4746, EAF1, CEBPB, MIR200C, MGAT1, IPMK, GAST, GCSAM, EPHB6, LOC151174, ARL4D, GOLM1, ALG5, MAPRE3, CNTFR, FASTKD5, APOB, GAB3, CYP8B1, MEIS3, MTURN, C5orf22,
C8orf82, MEX3B, IFT140, ENTPD3-AS1, KIF15, VPS26C, MRPL51, DNAJC15, AVPR1A, LENG8, MCM3AP-AS1, MIR499B, H2AC13, FAM86B1, NGRN, CPA3, MYB, MX2, AOPEP, CADM3, NCR2, CENATAC, FBXO48, METTL25, LMNB1,
ABCF3, APOLD1, ASTN1, ARMC5, LINC00526, LRRC3, CERS3, NBPF9, GAL, CTSZ, MYBPC1, BTN3A1, GTPBP3, GPC1, MIR188, CMIP, B4GALT6, ABRAXAS2, ESPL1, CCDC74A, C17orf107, DIPK1A, ATG4C, GSTP1, MCAT,
LOC284788, ATP7A, EXOC3, LOC256880, TEX44, IL17F, COX7A1, MRTO4, CDH1, FBXO27, LHX1, MBNL1, FKBP8, MAPK4, MKKS, IL24, IZUMO1R, DNAAF19, GADD45G, FTO, FAHD1, CHCHD10, EPHX1, ARL13B, CLDN24,
ANKRD44, ADRB1, MYO3B, CSNK1G1, MED18, STYXL2, CA11, NDUFA11, BORCS7-ASMT, MIR383, QNG1, ARF6, ACKR5, ENOPH1, MBP, DOCK2, BSG, MIR4509-3, COL18A1-AS1, F12, CSNK1G2, BMP8B, BMS1, KCNJ1, LFNG,
DICER1-AS1, ADGRF4, FAM43A, DNAJA2, IFT46, MMS19, FGD2, CLIC4, MTMR14, ADPRHL1, CA5A, LCN10, GDF11, KCNH8, CTDSP1, AGGF1, MIR2053, ATP6V1E2, GNAS, HRC, LRG1, DCAKD, DROSHA, NDUFS2, CAP2,
LAP3, HEG1, CIAPIN1, DOCK3, MIR4784, MAGEA12, MPPED2, C19orf48P, FER, ASF1B, ATP11A, CHID1, GTF2IRD2B, MCUB, ABHD13, HSPA2, CEP41, MIR367, FES, DEPTOR, B3GALT1, LYPD6B, GFRA1, MIR1282, MIR3128,
MIR620, NEXMIF, ADAMTS9, EPHX4, CPLX1, MRPL14, CD19, CFAP45, ADCK2, CDSN, CCNYL1, MIDEAS, IQCF4P, LOC100287015, FIRRM, EIF1AY, MIR4322, MIR933, IFTAP, CHDH, CD101, ABR, NETO1, LOC606724, DNPEP,
MRPL11, LOC389765, MIR4785, COA3, MOB3C, BICC1, JOSD2, CYP4F22, SACK1A, MIR4792, LOC285484, DNAH2, FGFR4, DMAC2L, ACAT2, EIF4B, MAP3K21, FAM149B1, MAPRE1, ETFDH, CALHM5, AAK1, DVL1, DIXDC1, CKLF-CMTM1,
NDUFAB1, GAP43, CDK5RAP1, GOLT1A, ITGB1, KLF10, NBN, HBP1, LINC00310, DTX3L, PALM2AKAP2, ANAPC15, IQCH, CAPRIN1, AMZ1, MIR106B, DPH2, MX1, IL17B, HDHD3, BMPR2, IFIT3, FBXL4, DCLRE1C, MACROD2-AS1,
DAPK2, FAM229B, GPR27, MRE11, MT1DP, BCDIN3D, HAR1A, AATF, MYLK-AS1, MS4A13, AFDN-DT, RIPOR1, LOC285074, EARS2, EDN2, KCNK5, NEXN, MIR650, MME, KCNU1, LRRC26, CLK2, LMNB2, ITGA4, FEN1,
MFAP3, EIF4E1B, GAS1, ABRA, CYP2B6, ESCO1, CCDC81, MSN, LOC100505767, COXFA4, ALDH1A1, HLA-DOB, ALG11, MAP1B, ATP11C, EGLN1, MIR3689A, IL25, INO80B, KPNA5, CDCA7, DPYSL2, ACLY, APOL2, SLC67A2,
LOC100129917, CDKN1B, AGER, ACSF2, GSTM2, MREG, CTSS, GPT2, CFAP144, INTS4P1, CAPNS1, LRRC2, ARHGAP5, ENTPD6, ATL3, CENPO, ATP6V1A, CISD1, ATL1, MBD6, IVL, NFASC, GTPBP8, MYT1L, COX6C,
C12orf71, AARS1, SLC60A2, CLCN5, ATG4D, ABCB6, LOC284865, MIR425, KCNK9, ARSI, ETS2, FKBP15, PGGHG, GFRA2, CTSC, GPRASP1, NAA20, HESX1, MAEA, ADTRP, CBFA2T2, DPH1, CIAO2B, ITGA2, COL7A1,
CLVS2, SLC71A3P, DGCR6, FBN3, ABCA5, NCKAP5L, MYOF, NCDN, MIR128-2, KRABD4, NACA2, NDUFA5, MANF, CYSTM1, ARHGEF18, CAPSL, ARHGAP19-SLIT1, BBS7, ATP2B3, AHSG, CAPN2, CTAGE11P, GLT8D1, AMBRA1, GLI2,
DLL1, MIR1236, GET4, F11, ATP6V1D, HLA-DOA, DGUOK, CCR6, MTG2, HDAC9, MIR4761, HAS2, GLYCAM1, MPC2, EMBP1, GUSBP4, MGST1, CIRBP, DENND2A, MIR4669, FOXD4L4, GABRG3, EID2, IRAK4, CACNG6,
LRRD1, FCSK, BCL2L15, CLDN16, DRC10, ADAMTS18, FBXL9P, IFNGR2, DRD2, ADAM15, ATP6AP2, EIF2AK1, FBXW10, DUSP22, CPSF4, MTMR9, HMGXB3, DUSP5P1, CALML3, H1-3, HTATIP2, CBLIF, ANKRD13C, ADH6, CHRNA5,
COX14, H2BC15, GMPPA, ANKRD37, LDHD, GPX3, ICA1L, H1-1, DRD4, AGTPBP1, LOC339874, MIR18A, MSX1, MTFMT, MIR4497, NGEF, CHMP7, ADGRE3, ACBD6, HSH2D, CYTH1, F9, BBX, FXN, ADA,
JHY, DMXL2, MEG3, H2BC5, ARMCX5, ALDH16A1, CD63, CYP4V2, KCNE2, C16orf86, MIR4795, GALNS, BICDL1, KLF1, METAP2, MAP3K13, EBF3, GJC1, EVI2B, JAZF1, EIF3D, MIR3132, CCDC134, ATP5F1D, MAL,
MIR184, DTWD2, GLDC, EMX1, GAK, CAMLG, MIMS1, BMF, LOC100505549, CRTC3, MRPL42, MTPN, H2AC21, TOGARAM1, MYZAP, MIR199A1, CHCHD1, MFSD12, MAPK6, CNIH3, CH25H, NDUFB8, LARS2, CSNK1G3, IL3RA,
ITGBL1, IREB2, CACNA1G, HMGA2, CYP2G1P, DLX2, GPKOW, CIB2, RHEX, AARSD1, CD1C, EHD2, CYP4A11, MICAL1, DEFB115, ABCC3, MAGEB3, TEDC2, EIF2B5, DONSON, CRTC1, MIR338, ARMC7, MRPL1, CD320,
LINC02694, MOK, KIRREL2, LSR, HIVEP2, FXYD3, DAP3, IL10RB, CAPN13, NCLN, HOPX, EXOC1, DHRS1, EPSTI1, IFT81, EIF2AK2, LOC392232, MIR4510, CYFIP2, NCAPD3, NFKBIB, MIR3675, CRHR2, EXOC3L2, BAG3,
MRGPRG-AS1, EIF4A3, LMBRD2, CAB39L, HOOK3, MELTF-AS1, CEMIP, KLHL2, DENND1C, DNAJB4, CDYL, FOXO1, IARS1, C3AR1, MIR4254, JADE3, FARSA, B3GNT1, LIPT1, GTSE1-DT, MIR10B, EIF3J, DNAJC8, NELFCD, CLDN5,
BAAT, LINC00029, DACH2, ABHD14A, H2AC19, IP6K3, DZIP1, KIAA0825, DIABLO, MRPL55, ABLIM3, CRELD1, DNAJA4, ABCB9, PLPPR1, CDH6, MAP2, MIR4474, IL12B, CCDC85A, ATP5MJ, EYS, IFI44L, DNAJB13, CBL,
EIF2AK3, DLL3, EFCAB11, EGR4, EDA2R, MN1, H1-8, CENPS, CHEK1, COPG2, GNG3, MIRLET7I, FCRL1, CASD1, LOC100132741, MTMR7, GNA12, MAN1B1, ITIH4, GOLGA7, ACTBL2, MFN2, KCNIP1, CDK17, ADIPOR2,
HABP4, DENND4C, MIR1305, APOC2, CRABP2, FLOT1, MIR203B, GPC3, AP3M2, MIR499A, HJV, CACFD1, ARL3, CELA2A, CHRM5, MIR3653, ACTL6A, IL12RB1, MIR1245B, INTS10, CAMTA1, ITGA11, CIDECP1, HOOK1, FGF19,
KAAG1, MRPL43, MADCAM1, ITGAL, DNAH11, FBXO40, CFAP97D1, CFAP221, DDX19B, KLHL20, FBXW11, CD8B, GATAD1, ETFB, COIL, C9orf50, DUOXA2, CST5, LAIR1, MED21, MIR346, G6PC3, GNB3, CCDC162P, BIN2,
NEU1, MIR1185-1, MIR1250, MROH6, LYRM7, EPHA5, HACE1, LOC100130880, AGBL5, KHSRP, ANKRD28, ACOT11, INTS2, MIR630, FLAD1, LOC100272217, AP3B2, GDPD1, DERL1, MIR4282, BMP7, CD1D, KNSTRN, CEP95, ARL15,
CEP135, ATP6V0E1, SPACDR, ARMCX1, FLT3, ADAMTSL1, MIR128-1, MACROD1, CYP27B1, MAP2K3, MIR4278, CSNK2A2, KDM8, ECEL1P2, CELSR3, CHPF, H2BC18, GIT1, H4C15, CLTA, ACOT2, MAP4, BID, CFAP263, LSM14B,
FRMD6, CCN2, MIR199B, B9D2, ARRDC5, LOC100132352, CHCHD5, BET1L, ECE2, MAP6, CSRP2, LINC02870, ELOVL5, KIF3A, ARHGEF11, FXYD2, ATOSA, GNL2, CUL1, AP2M1, ACTN1, CCT3, APOBEC3B, NAT9, ATG2A,
ERICH3, KCTD9, KCNG1, CRYBB1, DISC2, MIR3176, C8A, MTFR1, C19orf73, RIGI, MIR4658, MIR647, MAN1A2, MAP3K20-AS1, CWC15, METTL15, MIR3652, L1TD1, GSPT2, JUN, BBIP1, BDNF, HSPA4, EIF2B4, LOXL3,
GBA1LP, GVINP1, DHRS13, MORC2, DLEU1, CNEP1R1, HLA-DQA1, ACADL, MAFA, COMMD4, MIR222, GNA15, MIR4789, CCDC90B, ACTR10, TMEM131L, LONP2, DYM, NDUFS1, EVI2A, CD2AP, ATRX, GLRA3, LRIG2, NDUFAF6,
FAM221B, MESP2, FRG1BP, HAS3, CGGBP1, ATIC, LDHB, C7orf57, FERMT3, C14orf119, AIFM3, LGALS13, HSD3B7, MSC, KLHL10, CCND1, LAYN, RUMY1, LIN54, ANKRD20A8P, DHCR7, MIR3942, ARVCF, BOLA1, ADAM6,
HAL, ARL6IP5, AIF1, COL9A2, SACK1C, MIR766, INSM1, MTERF3, MIR3160-2, ALAD, MIR937, MIR125A, TIMM29, TEPSIN, MYCN, DPYSL3, APOE, KIF12, INO80E, DXO, MOGAT1, NDRG2, ADAM18, AMDHD2, APOBEC3G,
MEAF6, EIF1AX, MIR3187, GFI1B, ALOXE3, ATP2B2, MARCHF11, BAHD1, EVI5, BICRAL, GLIS1, CYP2A13, MPI, KIAA1143, NAA40, CARMIL1, ARHGAP24, LINC00474, DDOST, MIR3190, C1orf53, EPCIP-AS1, DNAJC27-AS1, FOXP2, MYL6,
MEX3D, ARHGAP44, MIR4799, KRT8, MTHFSD, DQX1, LOC100130950, MIR4273, COL4A4, CRYM, HTR2A, CFHR4, APOH, HSPD1, FCMR, CPLX3, BDKRB2, MB, C16orf54, MIR24-2, ENTPD5, FAM114A1, LOC643441, CHAD, NDUFB7,
IGFN1, MED12L, ICMT, COL12A1, C1QL2, HIPK4, FNDC1, HOTAIR, DCAF8, CLEC17A, ZNG1A, F13A1, VIRMA, GKAP1, EBLN1, GBP3, CPNE9, KRI1, DPYD, CAMK2A, CEP170, CFAP298, CAPN7, LINC00466, LBX1,
FAM90A25P, HS3ST4, HNRNPM, MIR3180-3, IMPACT, CSTF1, MCHR2, BDH2, MTM1, HDAC1, LINC03040, MIER3, GUCY1B2, ADGRD2, LINC00208, RAB5IF, NANP, NAGK, COX20, MIR4670, GCNT1, ANGPTL2, LRRC10B, MTNAP1, MMS22L,
MYCBP2, MIR4482, MED8, EREG, MED20, ANKH, APOC3, CSNK1D, ELN, CHADL, LINC00092, KNTC1, LOC100288069, DPF1, DYNC2LI1, HTR7P1, CDKN2B-AS1, ATG14, E2F3, ADAP1, F8A2, ASNSD1, CEACAM22P, POU2AF2, C6orf132,
INTS4, FGB, ME3, CTSD, ADAR, CABP4, MIR4435-1, MAP3K11, ARTN, MIR203A, LOC284080, GP1BA, GDI1, EPS8, HMCES, MAB21L4, LINC00251, CYTOR, GPATCH1, MIR4700, EHBP1L1, MEX3A, ARID2, NDUFA9, APPL2,
DEUP1, PRXL2A, LRRC71, FGF20, ARPC1B, B4GALT7, MIR4710, MRPS33, ANKRD42, ABCA7, MXI1, ARV1, EFR3B, KCNG3, TMEM121B, ALAS1, ACOX3, BLM, MIR190A, FEV, CDH23, ENOSF1, INO80B-WBP1, CAPZA1, GRIK5,
AKR1E2, MLF2, BCAR1, COX16, C12orf57, GJB4, GPD1, MIR4520-1, LINC00471, GSTA7P, EIF2B1, AACS, NEDD9, HACL2, IQSEC1, DDAH1, H2AC12, ARL6IP4, ANKRD1, H2BC27P, AQP7, CDX2, MIR574, H2AX, BARX1,
INF2, MOAP1, C1orf122, AP1B1P1, MYO1G, METTL2B, AKAP7, MUSTN1, HERC6, CCDC191, LMF1, FBXW8, NAT8, NCKAP1, MBOAT4, KRT34, GREM1, FGF7P6, ADRA2B, ARPC4, JAGN1, ATF6, DDN, FAM181A, CSK,
LPXN, INTS6, CAB39, LOC100128531, ALKAL1, C1orf226, LOC284950, BCAS3, ADGRL1, NAXD, MYO1E, CCDC18, NETO2, LMO1, B3GNT4, CX3CL1, CLASP2, ATP6V1G2, CAMTA2, LOC100129055, CALCRL, DACT3, HOXA5, CFAP68, HDAC3,
MEOX2, GPR137C, CIITA, GSG1, SLEAR, CIDEB, MALAT1, C8orf76, MAST4, KRT33B, LINGO1, DOCK4, ACAA2, CHMP2A, IL2RB, LTK, CYB5R3, ANKRD23, CEACAM6, DMC1, CACNA1F, CFAP410, MRPS24, MIR376B, ADAMTS15,
CCDC181, MEIS1, HDX, MIR4423, H2AC18, KDM4D, B3GAT1, AMZ2P1, EPPIN-WFDC6, ADRB3, PAK6-AS1, GGA1, GPR3, LIMCH1, LAMA3, FBXO15, ACOT13, KCNQ3, CCDC82, KLHL13, MYT1, FAM138D, LAGE3, KATNB1, FAAH2,
ASAH2B, MTERF2, MGST3, CLHC1, ANKUB1, CNGB1, BEX5, ATE1, GRIPAP1, ANAPC10, IDI2, CRYGD, DPM3, HUS1B, LINC02908, MIR324, KLK10, MASP2, MAPK7, DERA, DDIT3, APLF, CCDC71, GPHRB, INCENP,
ITPR1, LYZ, EHF, ELP1, GSE1, IGSF6, BDKRB1, MIR365B, CLDN19, COLEC12, HSD3BP4, LOC100288748, GRIN2D, MIR1915, KANK2, CORO7, DTX4, ANXA9, CCDC157, ARHGAP36, FBXO3, RUMY2, DISP2, IZUMO4, FNBP1L,
EGR3, GUCY1A1, DDT, KDELR1, ITGB4, LTB4R2, MIR92B, HMOX1, CD109, LINC00852, MSLNL, LRRC41, ATXN2, GTF2F2, MIR3117, GTPBP1, MIR4648, CLEC2L, KCNMB3, MIR145, HSF2BP, EFEMP1, AKR1B15, CCDC33, CCT6B,
FBXO28, ESPN, MARCHF6, LINC00189, ADIG, MFF, ASB9, CPSF2, NBEA, FAM174A, MYD88, ADCY9, CTNND1, FAM25A, MIR1276, ILRUN, GATD3, CHCHD2, MIR497HG, FAM24B, MAF1, MOB2, ARMC1, CREB5, MORN4,
ARIH2OS, LOC149950, CCDC61, MIB1, ACO2, EMID1, KIF5A, E2F7, MINDY4, BCCIP, LIME1, FBLL1, CLEC10A, NAA35, MIXL1, HLA-DMB, CNR1, HBE1, N4BP2L2, DRD1, CLDN23, BANP, CCL8, CDV3, DYDC1,
MS4A6E, APOBEC3D, CHML, MRPS10, DGCR2, FOXJ2, FUT2, CYP4F11, CFAP91, DYRK3, AQR, LRRC1, LYRM1, LEP, CRTC2, MDH1, GABARAPL3, LOC100506713, KRT28, EPHA6, CFAP65, LOC728743, CKM, BICD2, ETAA1,
NF2, FAM131A, ICAM4, NHSL3, CCDC117, MUC15, CYP4X1, B3GALT5-AS1, HABP2, C7orf25, CHGA, INGX, MIR33B, DDX56, FLI1, APH1A, NDUFC2, CACNB3, ASH2L, CD40, AGPAT4-IT1, LINC00113, LIAT1, ID3, DCXR,
MIR4478, HSDL1, IGFALS, PRMT2IP, IL17RC, MRPS34, LOC100131289, MIR124-1, CDT1, C1QL4, MIR146A, CMAHP, C10orf53, MIR7-3HG, LSS, C2orf42, LINC00309, GPR153, HS3ST1, IER3IP1, CSGALNACT1, BICDL2, INSRR, ABCG2, EIF4G1,
ITGB3BP, NDC80, CETN3, KREMEN2, IFITM10, ARSB, CORO7-PAM16, KDM3A, MRGPRG, LINGO3, ALG8, LINC00028, DYNLRB1, GRAP2, HPDL, H2AC15, LRR1, UQCC4, MIR3175, ARL6IP1, GP6, CNTN5, MYLK3, CRYGC, ACHE,
PABIR3, CARD9, MYO1H, LPA, MYOM3, APIP, C2orf78, MIR135B, DHX30, DAPK1, FNIP2, GSC, BACE1-AS, MICALL2, HOXB5, LOC153684, MIR4779, KDM5D, MVP, JCAD, ACVR2A, MAN1A1, MAPK8IP2, BCO2, DISP1,
HMGN4, CA9, C4orf36, AQP10, IFT52, MIR182, ACADM, MRPS9, ENDOV, LINC00273, KRTAP5-7, FKBP9, BLCAP, LOC401463, CHEK2P2, MYO5B, ERO1A, ARHGEF10, ARC, ADAM10, ASPM, CINP, GRAMD4, LINC02915, GORAB,
CD7, MAMSTR, HEMK2, COLQ, MIR554, FIGLA, LMO4, DRC2, GPR85, FOSL2, KIF6, NEURL2, APLNR, EDF1, EGFL7, ABTB2, MIR4505, CD47, BCKDK, ODAPH, CYP2J2, MKNK2, CMA1, EPPIN, CHM,
TIMCC, KBTBD4, MARCHF2, BACE1, DUX4L6, MRPL57, EMSY, MIR761, HOMER1, VXN, ADGRB2, MIR3692, CXCL12, ARHGEF6, MIR3160-1, HPS3, C19orf44, MTNR1A, GPR158, AGPAT1, CCDC102B, FAM170B, HOXD11, ACAP2, COPS8,
CYSRT1, H1-2, LOC100287846, CEP57L1, MIR491, CTSH, BORCS7, IRX4, DSG1, APCS, EMD, DYRK2, DOCK9, HEATR5B, MIR3134, CCNI2, APLN, COX15, ASTN2, MIR302D, ADAMTS9-AS2, CCND2, CYP1A1, KHNYN, FTLP10,
MIR3157, MIR23AHG, BABAM2, AMTN, FUCA1, KLHL3, AGPAT5, LAMP3, CAMKV, PKD1L1-AS1, FGD3, FST, MIR30C1, C14orf132, SIRAL2, CD300A, CYS1, LOC100131496, MGMT, BEND3, CEACAM16, DEPDC1, CAMK2D, LOC100288842, GGTLC2,
EGF, ATXN2L, AFG3L2, KLB, MRPL21, MIR4650-1, CCDC122, HIP1, KCNJ15, LAX1, MAPK1IP1L, JPH2, ADGRG2, LRRC46, CENPP, GLCCI1, LY6G5B, NADK2, KIAA1191, EIF5B, EPPK1, GIMAP4, GDAP1, MIR4703, FLJ46066,
ASXL3, EHMT2, ATP13A5, C5orf52, FICD, CRYBA2, IER5L, DAB1, CCDC144CP, MYBPC3, ADGRG1, MPV17L2, TESMIN, FKBP2, FBXW5, CPT1A, PRXL2B, MBOAT2, LINC00299, RACK1, RIOX2, MCOLN3, DOCK11, DCANP1, TLCD3B,
ASS1, HIGD1C, GLYCTK, ARL2-SNX15, IFT20, HOXD4, METTL24, C4orf33, ANLN, CDKN3, MIR4651, MIR423, HIPK3, CCNP, MARK3, AP1S2, HES3, DYNC2H1, MLST8, FOXD4L5, HPVC1, PABIR1, ANXA7, ABHD15, MIR550A1,
MYO15B, MTRNR2L3, LAS1L, CHST4, EIF4E3, EID2B, NANOS3, LOC100507557, LEMD3, C6orf136, CASS4, GALNT4, FBL, INTS5, BTBD1, GDAP2, ITGAE, CALHM6, GLRB, GLIPR1L2, EMC3, MIR1537, MAN1C1, NEDD8-MDP1, TAFA5,
LOC100507501, JPT1, LIMS2, HLA-E, NAT14, CROCC, FBXL20, KCTD10, HCAR3, IL15, KANK3, GPT, CENPF, MIR3154, CASP9, KIF18A, C11ORF48, CBX7, CRB3, HSD17B8, FAM219A, GABPB2, LOC646626, DHRS7C, HEXB,
C2CD2L, DHRS7, MIR3668, C16orf89, GSR, MIR4733, CEP350, MIR4484, BMI1, FBN1, GPI, DENND5A, CYP20A1, MIR4488, DRAM1, MPST, MAP3K2, MAPK11, FAM107B, KTN1, ASTL, MCM5, ADGRA3, ATXN7L3, EMC4,
KARS1, LOC100129083, LOC100507577, LINC00114, LOC100130705, NFE2L1, TMEM267, KCNV1, CLPTM1L, C16orf90, LMAN1, CLDND2, DUOX2, ARHGAP15, KCNA6, LDLRAD3, ATAD3A, FAM89B, CDK10, ACTR1A, AMN1, FBN2, CHST6, FAM124B, LOC100132111,
MRAP2, DHRSX, A2M, CBLL1, B4GALNT1, GBF1, EBF4, MNDA, KCMF1, CASTOR3P, BCL6B, DLX3, AKR1C3, MCIDAS, LOC100652770, MIR1-2, ART1, SANBR, CENPV, MGC27382, GCG, KITLG, PSME3IP1, LIPE, FTL,
L3MBTL4, GSPT1, ATP1B2, DNAJC13, CHRDL1, MIR101-2, ATP2B1, CTNND2, IPPK, GALNT1, KRTAP5-9, DIRAS1, HELZ2, LY6G6F, CD40LG, EXOC3L1, KRTAP5-2, LRRFIP2, GNG5, BRICD5, FRYL, FANCA, COMP, GTF2I, CHST5,
CKAP5, MLLT10, FOXP1, DEFB127, LETMD1, DUS1L, TENT5D, AAMDC, IPO9, C1orf105, DYRK1A, DDX50, BCL7C, ICA1, MCM3AP, DPYSL5, KIAA0930, CBR1, CLTCL1, MIR4766, MMGT1, ADO, GOSR2, CTDSP2, CCDC73,
DPP3, MIRLET7D, CD8A, LOC145783, LOC100271832, MIR2116, CCDC121, F2, KLHDC10, FTSJ3, MIR4639, MYDGF, MIR9-2, EFHD2, ARCN1, ATP2C1, ARHGEF28, COL6A3, LCK, HOOK2, AP3M1, LOC642846, DCAF6, MIR300, TAMALIN,
KCNMB2, LRCH1, CRIP2, CIB3, F10, KIFBP, BAG6, LRFN3, AMD1, EIF5A, HSD17B4, CA10, IRX2, KPNA1, ABHD2, KIF5B, CRIM1, MYOM1, GOSR1, H2AC25, MIR658, COX7B, C1orf116, ERF, METTL23,
LACTB2, GALNT15, DIS3L, C1orf210, CD69, GSTM3, LUC7L2, MAP4K3, COMMD10, MT4, ARID5B, ATF7, KLRC4-KLRK1, CLCNKA, GREB1L, C2orf66, CDK5R2, ARPC3, CD48, NCAPH2, KIF22, CEP44, BCL2L2, HACD3, CMTM6,
MIR4279, COX11, DCAF4, DHODH, BCL9L, CDIPT, MAGED2, KRT18, FOXJ3, LOC100131655, CD177, MBLAC2, LIN7B, DUSP4, MPEG1, MSH5, EDAR, MIR4668, MIR4677, AFAP1, CLDN6, GPR171, GSG1L, HNRNPA0, AKR1D1

Set: EP300
E1A binding protein p300. This gene encodes the adenovirus E1A-associated cellular p300 transcriptional co-activator protein. It functions as histone acetyltransferase that regulates transcription via chromatin remodeling and is important in the processes of cell proliferation and differentiation. It mediates cAMP-gene regulation by binding specifically to phosphorylated CREB protein. This gene has also been identified as a co-activator of HIF1A (hypoxia-inducible factor 1 alpha), and thus plays a role in the stimulation of hypoxia-induced genes such as VEGF. Defects in this gene are a cause of Rubinstein-Taybi syndrome and may also play a role in epithelial cancer. [provided by RefSeq, Jul 2008] (NCBI Entrez Gene Database, 2033)
Link: http://www.ncbi.nlm.nih.gov/gene/2033
